# 8-oxo-GDP phosphatase activity

Organism: Danio rerio
Source: Gene Ontology annotations
Aspect: molecular function
Evidence codes: IBA biological aspect of ancestor; IEA electronic annotation; ISS sequence or structural similarity

Catalysis of the reaction 8-oxo-GDP + H2O = 8-oxo-GMP + phosphate.

Genes annotated directly (1):
- nudt18 (nudix (nucleoside diphosphate linked moiety X)-type motif 18): enables, ISS; IBA; IEA

Identifier: GO:0044716
Parent terms: is a nucleoside diphosphate phosphatase activity
